Term: sympathetic ganglion
Species: Homo sapiens
Database: TISSUES (Jensen lab), knowledge channel; confidence from 1 to 5
Description: Any of the aggregations of cell bodies of primarily adrenergic neurons of the sympathetic nervous system, including the ganglia of the sympathetic trunks, the intermediate ganglia, the prevertebral ganglia, and some ganglionic cells in the autonomic plexuses.
Identifier: BTO:0001333
Parent terms: is a ganglion; part of sympathetic chain
Aspect: BrendaTissueOBO

Genes annotated directly (1):
- DVL1 (dishevelled segment polarity protein 1): confidence 4, UniProtKB-RC
